Organism: Rattus norvegicus
Source: Rat Genome Database disease ontology annotations
Evidence codes: ISO sequence orthology

Genes annotated directly (1):
- Mad1l1 (mitotic arrest deficient 1 like 1): ISO from OMIM; ISO from ClinVar PMID:25741868

Disease: mosaic variegated aneuploidy syndrome 7 with inflammation and tumor predisposition
A mosaic variegated aneuploidy syndrome that is characterized by increased susceptibility to benign and malignant neoplasms beginning in early childhood that has material basis in compound heterozygous mutation in the MAD1L1 gene on chromosome 7p22.
Identifier: DOID:0060982
Synonyms: mosaic variegated aneuploidy syndrome 7; MVA7
Parent terms: is a mosaic variegated aneuploidy syndrome; is a Tumor Predisposition Syndrome
